PC(18:3(9Z,12Z,15Z)/20:3(8Z,11Z,14Z))
Homo sapiens, Harmonizome dataset HMDB Metabolites of Enzymes

Link: http://www.hmdb.ca/metabolites/HMDB08212
Set type: metabolite
Association: protein-metabolite associations by manual literature curation
Measurement: association by literature curation

Genes (77):
- ABCB4 (ATP binding cassette subfamily B member 4)
- APOA5 (apolipoprotein A5)
- ARFGAP1 (ARF GTPase activating protein 1)
- ATP10A (ATPase phospholipid transporting 10A (putative))
- ATP10B (ATPase phospholipid transporting 10B (putative))
- ATP10D (ATPase phospholipid transporting 10D (putative))
- ATP11A (ATPase phospholipid transporting 11A)
- ATP11B (ATPase phospholipid transporting 11B (putative))
- ATP11C (ATPase phospholipid transporting 11C (ATP11C blood group))
- ATP8A1 (ATPase phospholipid transporting 8A1)
- ATP8A2 (ATPase phospholipid transporting 8A2)
- ATP8B1 (ATPase phospholipid transporting 8B1)
- ATP8B2 (ATPase phospholipid transporting 8B2)
- ATP8B3 (ATPase phospholipid transporting 8B3)
- ATP8B4 (ATPase phospholipid transporting 8B4 (putative))
- ATP9A (ATPase phospholipid transporting 9A)
- BDH1 (3-hydroxybutyrate dehydrogenase 1)
- CEPT1 (choline/ethanolamine phosphotransferase 1)
- CHKA (choline kinase alpha)
- CHPT1 (choline phosphotransferase 1)
- CLC (Charcot-Leyden crystal galectin)
- LCAT (lecithin-cholesterol acyltransferase)
- LPCAT1 (lysophosphatidylcholine acyltransferase 1)
- LPCAT2 (lysophosphatidylcholine acyltransferase 2)
- LPCAT3 (lysophosphatidylcholine acyltransferase 3)
- LRAT (lecithin retinol acyltransferase)
- LYPLA1 (lysophospholipase 1)
- LYPLA2 (lysophospholipase 2)
- MOGAT2 (monoacylglycerol O-acyltransferase 2)
- PCTP (phosphatidylcholine transfer protein)
- PCYT1A (phosphate cytidylyltransferase 1A, choline)
- PCYT1B (phosphate cytidylyltransferase 1B, choline)
- PEBP1 (phosphatidylethanolamine binding protein 1)
- PEBP4 (phosphatidylethanolamine binding protein 4)
- PEMT (phosphatidylethanolamine N-methyltransferase)
- PITPNA (phosphatidylinositol transfer protein alpha)
- PITPNB (phosphatidylinositol transfer protein beta)
- PITPNM1 (phosphatidylinositol transfer protein membrane associated 1)
- PITPNM2 (phosphatidylinositol transfer protein membrane associated 2)
- PITPNM3 (PITPNM family member 3)
- PLA2G10 (phospholipase A2 group X)
- PLA2G12A (phospholipase A2 group XIIA)
- PLA2G12B (phospholipase A2 group XIIB)
- PLA2G15 (phospholipase A2 group XV)
- PLA2G1B (phospholipase A2 group IB)
- PLA2G2A (phospholipase A2 group IIA)
- PLA2G2C (phospholipase A2 group IIC)
- PLA2G2D (phospholipase A2 group IID)
- PLA2G2E (phospholipase A2 group IIE)
- PLA2G2F (phospholipase A2 group IIF)
- PLA2G3 (phospholipase A2 group III)
- PLA2G4A (phospholipase A2 group IVA)
- PLA2G4B (phospholipase A2 group IVB)
- PLA2G4C (phospholipase A2 group IVC)
- PLA2G4D (phospholipase A2 group IVD)
- PLA2G4E (phospholipase A2 group IVE)
- PLA2G4F (phospholipase A2 group IVF)
- PLA2G5 (phospholipase A2 group V)
- PLA2G6 (phospholipase A2 group VI)
- PLB1 (phospholipase B1)
- PLCD3 (phospholipase C delta 3)
- PLD1 (phospholipase D1)
- PLD2 (phospholipase D2)
- PLD3 (phospholipase D family member 3)
- PLD4 (phospholipase D family member 4)
- PLD6 (phospholipase D family member 6)
- PLSCR1 (phospholipid scramblase 1)
- PLSCR2 (phospholipid scramblase 2)
- PLSCR3 (phospholipid scramblase 3)
- PLSCR4 (phospholipid scramblase 4)
- PLSCR5 (phospholipid scramblase family member 5)
- PLTP (phospholipid transfer protein)
- PNPLA6 (patatin like domain 6, lysophospholipase)
- PTDSS1 (phosphatidylserine synthase 1)
- SCGB1A1 (secretoglobin family 1A member 1)
- SGMS1 (sphingomyelin synthase 1)
- SGMS2 (sphingomyelin synthase 2)
